Gene list: hsa-miR-324-3p
Species: Homo sapiens
Database: Harmonizome dataset TargetScan Predicted Conserved microRNA Targets
Link: http://www.targetscan.org/cgi-bin/targetscan/vert_70/targetscan.cgi?mirg=hsa-miR-324-3p
Set type: microRNA
Association: target gene-microRNA associations predicted using conserved miRNA seed sequences
Measurement: association by computational motif search

Genes (325):
NALF2, DPYSL3, HIVEP1, PFDN5, YTHDC1, BRWD1, ORAI1, TSEN54, SORCS3, PAPLN, SLC6A6, PI16, COL11A1, SH2D3C, CCDC71L, ZSCAN30, RPA2, POLDIP3, HMG20A, NRSN2, TMEM101, TRADD, LSM12, ANKRD54, DPY19L1,
L1CAM, MSX2, KDM2A, MTNR1B, PPP5C, TOX4, CNPPD1, KIRREL1, GATAD2B, DCAF11, ALDH1A2, CARM1, RAB11FIP4, TOMM40, FAM131A, SLC39A1, EYA3, KDM6B, SUDS3, NEURL1, HBP1, PXN, GPR153, KMT2D, PPP1R18,
EPHB4, PHC2, TPM3, GET3, ZNRF1, CHST1, GADD45B, GGA2, MAZ, SEC22B, SBNO2, IER5, SBNO1, GATA2, PARM1, FZD9, EFNA3, VDR, PLEKHO2, FIBCD1, ATOSB, ADIPOR2, DYNC1LI2, UBTF, LINC02872,
PLEKHM2, AKT2, NEURL1B, STAG2, SSH2, NCDN, CLN6, LRRC4, CASQ1, GDE1, ZNF532, SMAD7, RGS14, PIK3R1, FAM221B, ABCA1, SYT12, HELZ, SZRD1, SUMF1, ARHGEF6, RBMS3, RGL2, ERI3, GNAI3,
STIP1, FADS1, STRN3, SP7, DAG1, USP12, OVCA2, EP300, GANAB, ALKBH5, PDP1, BRD2, CDS2, SLC25A27, OAF, B4GALNT1, PODNL1, ISG20L2, GSE1, CELSR2, BICDL2, SOWAHA, DND1, SHC4, NCKIPSD,
CALM3, OLA1, MMP24, RIMS4, MINK1, UBL4A, SPHK2, OPN1MW, UBALD1, GRIPAP1, MFNG, ELMOD3, ERC1, GALT, KMT2C, VSIR, MAP1A, KLF12, PLEKHA6, FOXP4, KLHL29, ATOH8, NDFIP1, CREBZF, IGF2BP1,
KIF1C, FGA, MEX3A, CCDC184, OTUB1, ZFP36, DPP3, HTRA2, LHPP, CAD, DESI2, PBX2, POU6F1, ZBTB7B, MED29, ADAMTS5, PDRG1, SMIM12, CSNK1D, PKP3, FOSL2, TEAD3, CSMD2, SETD1A, EFNA1,
ACTN4, HDGF, ZNF576, ADRA1B, SMG5, PHLDB2, PACS1, MYH10, AJAP1, YIPF2, DUSP16, GRB7, CCT3, PRRC2B, ZFHX3, CYB5D1, HIC2, FKBP8, COL2A1, TSC22D3, AUP1, DYRK1B, TAOK2, NAA50, AGAP2,
RAB5B, LDB1, PHF13, ACVR1C, KIF3B, DRAM1, SREBF2, CARHSP1, HIPK2, CAVIN1, STC2, RNF44, AMER1, TSPAN33, OTUD5, ANKRD52, EPOP, NKIRAS2, UBE2Z, CSDC2, PHLDB3, EMX1, GSK3A, CALN1, EMP1,
WIZ, DNAJC18, COL11A2, CACUL1, RFFL, PRRT1, KIF19, MAN2A2, RHPN1, FAM110A, FAM120C, SEMA4G, KCNIP2, TMBIM6, ARL8A, ANKRD13B, LIF, MTMR3, MDGA1, IQSEC2, LRFN1, CA7, RAB5C, DAGLA, MRTFA,
ZNF385A, TRAF4, WDTC1, CLUH, AK2, ATXN7L3, OTP, C2CD2L, VPS37D, AKT1S1, ST7L, TRABD2B, FCHSD1, FAM76A, LHX6, FOXJ1, ATP11A, SCRT2, SCML4, TMEM107, PTPA, PLPP3, IL22RA1, PSME3IP1, ZNF609,
PPM1E, NAT9, FAM131B, BEAN1, TLN2, FMNL3, PLPPR2, RXRB, PPP6R1, SCN1B, PSD, KCNAB2, STEAP4, TTBK1, RASL10B, MARK2, ZBTB47, ABAT, SH3TC2, CACNG7, BAHD1, GALNT10, DPYSL5, RPRD1B, BAZ2A,
FZD4, SAMD4B, LHFPL4, ELAVL3, TMEM178B, BMPR1B, CREB1, RORA, MID2, MEF2C, SYNGAP1, NFIB, PITPNM3, POU2F1, NSMF, DNAL1, ARFGEF3, CYB561D1, BTG1, IFFO2, SLC24A4, IL17RD, SHROOM4, WASF2, KIF21B
